Gene list: t67-small-intestine_female_8w
Species: Rattus norvegicus (genes given as human orthologs)
Database: Harmonizome dataset MoTrPAC Rat Endurance Exercise Training
Description: rat tissue sample identified by [tissue]_[sex]_[age in weeks] (Molecular Transducers of Physical Activity Consortium)
Set type: tissue sample
Association: gene-tissue sample association by differential expression of gene across tissue samples
Measurement: gene expression by RNA-seq

High expression (1):
- TNF (tumor necrosis factor)

Low expression (2):
- PNLIPRP1 (pancreatic lipase related protein 1)
- CLPS (colipase)
